Organism: Homo sapiens
Source: Rat Genome Database disease ontology annotations
Evidence codes: EXP inferred from experiment; IAGP association of genotype and phenotype

Genes annotated directly (1):
- CCT5 (chaperonin containing TCP1 subunit 5): EXP from CTD; IAGP from ClinVar; IAGP from OMIM; 4 more

Disease: autosomal recessive sensory neuropathy with spastic paraplegia
A hereditary sensory and autonomic neuropathy that has material basis in homozygous mutation in the CCT5 gene on chromosome 5p15.2.
Identifier: DOID:0061188
Synonyms: CCT5-RELATED DISORDER; HEREDITARY SENSORY AND AUTONOMIC NEUROPATHY WITH SPASTIC PARAPLEGIA
Parent terms: is a hereditary sensory and autonomic neuropathy; is a autosomal recessive disease; is a motor peripheral neuropathy
